Organism: Aspergillus nidulans FGSC A4
Source: Gene Ontology annotations
Aspect: cellular component
Evidence codes: IBA biological aspect of ancestor; IEA electronic annotation

Genes annotated directly (1):
- ANIA_00978: part of, IBA

Genes annotated directly: part of, IBA; IEA (4):
ANIA_00167, ANIA_01344, ANIA_06864, ANIA_10459

GO term: eukaryotic translation initiation factor 2B complex
A multisubunit guanine nucleotide exchange factor which catalyzes the exchange of GDP bound to initiation factor eIF2 for GTP, generating active eIF2-GTP. In humans, it is composed of five subunits, alpha, beta, delta, gamma and epsilon.
Identifier: GO:0005851
Synonyms: eIF-2B; eif2B
Parent terms: is a guanyl-nucleotide exchange factor complex; part of cytoplasm
